Organism: Mus musculus
Source: Enrichr library MGI Mammalian Phenotype Level 4 2024
Set type: genes associated with a phenotype
Resource: http://www.informatics.jax.org/

Genes (61):
- Npy1r (neuropeptide Y receptor Y1)
- Il2ra (interleukin 2 receptor, alpha chain)
- Il13ra2 (interleukin 13 receptor, alpha 2)
- Il2 (interleukin 2)
- Fgl2 (fibrinogen-like protein 2)
- Efs (embryonal Fyn-associated substrate)
- Nlrp6 (NLR family, pyrin domain containing 6)
- Fcgr2b (Fc receptor, IgG, low affinity IIb)
- Nfatc1 (nuclear factor of activated T cells, cytoplasmic, calcineurin dependent 1)
- B4galt1 (UDP-Gal:betaGlcNAc beta 1,4- galactosyltransferase, polypeptide 1)
- Inca1 (inhibitor of CDK, cyclin A1 interacting protein 1)
- Rasgrp1 (RAS guanyl releasing protein 1)
- Gnai2 (G protein subunit alpha i2)
- Pik3c2a (phosphatidylinositol-4-phosphate 3-kinase catalytic subunit type 2 alpha)
- Jak1 (Janus kinase 1)
- Nfkbia (nuclear factor of kappa light polypeptide gene enhancer in B cells inhibitor, alpha)
- Ptpn6 (protein tyrosine phosphatase, non-receptor type 6)
- Rel (Rel proto-oncogene, NFKB subunit)
- Timd4 (T cell immunoglobulin and mucin domain containing 4)
- Abcb1b (ATP-binding cassette, sub-family B member 1B)
- Rgs13 (regulator of G-protein signaling 13)
- Jchain (immunoglobulin joining chain)
- Fas (Fas cell surface death receptor)
- Vsir (V-set immunoregulatory receptor)
- Cyld (CYLD lysine 63 deubiquitinase)
- Pigr (polymeric immunoglobulin receptor)
- Gpr132 (G protein-coupled receptor 132)
- Ighm (immunoglobulin heavy constant mu)
- Nipal3 (NIPA-like domain containing 3)
- Zc3h12a (zinc finger CCCH type containing 12A)
- Hmgn5 (high-mobility group nucleosome binding domain 5)
- Bcl2l11 (BCL2 like 11)
- Il6st (interleukin 6 signal transducer)
- Stat6 (signal transducer and activator of transcription 6)
- Prkcd (protein kinase C, delta)
- Tank (TRAF family member-associated Nf-kappa B activator)
- Mir150 (microRNA 150)
- Reg3g (regenerating islet-derived 3 gamma)
- Ifih1 (interferon induced with helicase C domain 1)
- Pycard (PYD and CARD domain containing)
- Ash1l (ASH1 like histone lysine methyltransferase)
- Tnip1 (TNFAIP3 interacting protein 1)
- Cd81 (CD81 antigen)
- Tbk1 (TANK-binding kinase 1)
- Fasl (Fas ligand)
- Man2a1 (mannosidase 2, alpha 1)
- Il13ra1 (interleukin 13 receptor, alpha 1)
- Tnfrsf9 (tumor necrosis factor receptor superfamily, member 9)
- Birc3 (baculoviral IAP repeat-containing 3)
- Ptprc (protein tyrosine phosphatase receptor type C)
- Scgb1a1 (secretoglobin, family 1A, member 1)
- Il4 (interleukin 4)
- Pld4 (phospholipase D family member 4)
- Pdcd1 (programmed cell death 1)
- Was (Wiskott-Aldrich syndrome)
- Lyn (Lyn proto-oncogene, Src family tyrosine kinase)
- Ch25h (cholesterol 25-hydroxylase)
- Spta1 (spectrin alpha, erythrocytic 1)
- Bbx (bobby sox HMG box containing)
- Itgb2 (integrin beta 2)
- Myd88 (myeloid differentiation primary response gene 88)

Set: Increased IgA Level MP:0002495
